Organism: Schizosaccharomyces pombe
Source: Gene Ontology annotations
Aspect: molecular function
Evidence codes: IEA electronic annotation; IPI physical interaction

Genes annotated directly (2):
- gyp1 (GTPase-activating protein Gyp1): enables, IEA
- prz1 (calcineurin-responsive transcription factor Prz1): enables, IPI with rad25 PMID:22496451; IPI with rad24 PMID:22496451

GO term: 14-3-3 protein binding
Binding to a 14-3-3 protein. A 14-3-3 protein is any of a large family of approximately 30kDa acidic proteins which exist primarily as homo- and heterodimers within all eukaryotic cells, and have been implicated in the modulation of distinct biological processes by binding to specific phosphorylated sites on diverse target proteins, thereby forcing conformational changes or influencing interactions between their targets and other molecules. Each 14-3-3 protein sequence can be roughly divided into three sections: a divergent amino terminus, the conserved core region and a divergent carboxy-terminus. The conserved middle core region of the 14-3-3s encodes an amphipathic groove that forms the main functional domain, a cradle for interacting with client proteins.
Identifier: GO:0071889
Parent terms: is a protein binding
